Organism: Homo sapiens
Source: Human Phenotype Ontology gene annotations
Further genes annotated only to more specific terms: 352

Genes with this phenotype in their diseases (6):
- GIPC1 (GIPC PDZ domain containing family member 1): Oculopharyngodistal myopathy (ORPHA:98897, very frequent)
- LRP12 (LDL receptor related protein 12): Oculopharyngodistal myopathy (ORPHA:98897, very frequent)
- RILPL1 (Rab interacting lysosomal protein like 1): Oculopharyngodistal myopathy (ORPHA:98897, very frequent)
- NOTCH2NLC (notch 2 N-terminal like C): Oculopharyngodistal myopathy (ORPHA:98897, very frequent)
- NUTM2B-AS1 (NUTM2B antisense RNA 1): Oculopharyngodistal myopathy (ORPHA:98897, very frequent)
- ABCD3 (ATP binding cassette subfamily D member 3): Oculopharyngodistal myopathy (ORPHA:98897, very frequent)

Phenotype: Abnormality of facial musculature
An anomaly of a muscle that is innervated by the facial nerve (the seventh cranial nerve).
Identifier: HP:0000301
Synonyms: Abnormality of facial muscles; Facial muscle issue
Parent terms: is a Abnormality of facial soft tissue; is a Abnormal axial muscle morphology
Child terms with annotated genes: Facial hypotonia (57); Facial myokymia (8); Hypomimic face (41); Spasticity of facial muscles (2); Hypoplasia of facial musculature (1); Facial muscle hypertrophy (1); Weakness of facial musculature (255); Abnormality of jaw muscles (21); Abnormality of muscle of facial expression (6)
